Set: ash2l
Organism: Homo sapiens
Source: Harmonizome dataset GeneRIF Biological Term Annotations
Set type: biological term
Association: gene-biological term associations from literature-supported statements describing functions of genes
Measurement: association by literature curation
ash2 (absent, small, or homeotic)-like (Drosophila).  (NCBI Entrez Gene Database, 9070)

Genes (18):
ASH2L, CCAR2, DPY30, EMSY, ESR1, GATA3, H3-4, HCFC1, HNRNPU, KDM6A, KMT2A, KMT2C, NFYB, PAXIP1, PRMT1, RBBP5, RBP5, WDR5
